Organism: Xenopus laevis
Source: Xenbase phenotype annotations

Genes whose perturbation gives this phenotype (38):
- abl2.L (ABL proto-oncogene 2, non-receptor tyrosine kinase L homeolog): mRNA injection PMID:22305799
- abl2.S (ABL proto-oncogene 2, non-receptor tyrosine kinase S homeolog): mRNA injection PMID:22305799
- c3ar1.L (complement C3a receptor 1 L homeolog): morpholino injection PMID:27165554
- chaf1a.L (chromatin assembly factor 1 subunit A L homeolog): morpholino injection PMID:22813747
- chaf1a.S (chromatin assembly factor 1 subunit A S homeolog): morpholino injection PMID:22813747
- ctdspl.L (CTD small phosphatase like L homeolog): morpholino injection PMID:26013826
- ctdspl.S (CTD small phosphatase like S homeolog): morpholino injection PMID:26013826
- daam1.L (dishevelled associated activator of morphogenesis 1 L homeolog): mRNA injection PMID:25480917
- daam1.S (dishevelled associated activator of morphogenesis 1 S homeolog): mRNA injection PMID:25480917
- gpr4l.2.S (G protein-coupled receptor 4 like gene 2 S homeolog): mRNA injection PMID:26244992; morpholino injection PMID:26244992
- gpr4l.L (G protein-coupled receptor 4 like gene 1 L homeolog): mRNA injection PMID:26244992; morpholino injection PMID:26244992
- h3c8.S (H3 clustered histone 8 S homeolog): morpholino injection PMID:22813747
- hira.L (histone cell cycle regulator L homeolog): morpholino injection PMID:22813747
- hira.S (histone cell cycle regulator S homeolog): morpholino injection PMID:22813747
- igf1.L (insulin like growth factor 1 L homeolog): mRNA injection PMID:16169711
- igf1.S (insulin like growth factor 1 S homeolog): mRNA injection PMID:16169711
- myo5b.L (myosin VB L homeolog): mRNA injection PMID:25480917
- myo5b.S (myosin VB S homeolog): mRNA injection PMID:25480917
- otx2.L (orthodenticle homeobox 2 L homeolog): mRNA injection PMID:16169711
- otx2.S (orthodenticle homeobox 2 S homeolog): mRNA injection PMID:16169711
- pkdcc.2.L (protein kinase domain containing, cytoplasmic L homeolog): morpholino injection PMID:26270962
- pkdcc.2.S (protein kinase domain containing, cytoplasmic S homeolog): morpholino injection PMID:26270962
- pkdcc.L (protein kinase domain containing, cytoplasmic, gene 1 L homeolog): morpholino injection PMID:26270962
- pkdcc.S (protein kinase domain containing, cytoplasmic, gene 1 S homeolog): morpholino injection PMID:26270962
- pou3f2.L (POU class 3 homeobox 2 L homeolog): mRNA injection PMID:26660397
- pou3f2.S (POU class 3 homeobox 2 S homeolog): mRNA injection PMID:26660397
- pou5f3.2.L (POU class 5 homeobox 3, gene 2 L homeolog): mRNA injection PMID:22957893; morpholino injection PMID:26660397; morpholino injection PMID:16860542
- pou5f3.2.S (POU class 5 homeobox 3, gene 2 S homeolog): mRNA injection PMID:22957893; morpholino injection PMID:26660397; morpholino injection PMID:16860542
- pou5f3.3.L (POU class 5 homeobox 3, gene 3 L homeolog): morpholino injection PMID:16860542
- pou5f3.3.S (POU class 5 homeobox 3, gene 3 S homeolog): morpholino injection PMID:16860542
- rhoa.L (ras homolog family member A L homeolog): mRNA injection PMID:25480917
- rhoa.S (ras homolog family member A S homeolog): mRNA injection PMID:25480917
- vangl2.L (VANGL planar cell polarity protein 2 L homeolog): morpholino injection PMID:25480917
- vangl2.S (VANGL planar cell polarity protein 2 S homeolog): morpholino injection PMID:25480917
- wnt8b.L (Wnt family member 8B L homeolog): mRNA injection PMID:9188756
- wnt8b.S (Wnt family member 8B S homeolog): mRNA injection PMID:9188756
- zic3.L (Zic family member 3 L homeolog): morpholino injection PMID:22285814
- zic3.S (Zic family member 3 S homeolog): morpholino injection PMID:22285814

Phenotype: abnormally delayed closure of blastopore
Abnormal(ly) delayed closure of blastopore (Temporary definition).
Identifier: XPO:0115436
